Organism: Homo sapiens
Source: Gene Ontology annotations
Aspect: biological process
Evidence codes: IBA biological aspect of ancestor; IEA electronic annotation; IMP mutant phenotype; ISS sequence or structural similarity

Genes annotated directly (5):
- ATAD1 (ATPase family AAA domain containing 1): involved in, ISS; IEA
- DRD2 (dopamine receptor D2): involved in, ISS; IBA
- DRD3 (dopamine receptor D3): involved in, IBA
- GRIK3 (glutamate ionotropic receptor kainate type subunit 3): involved in, ISS
- MDGA2 (MAM domain containing glycosylphosphatidylinositol anchor 2): involved in, IMP PMID:41570816

Genes annotated directly: involved in, IEA (4):
- ADORA1 (adenosine A1 receptor)
- GRIK2 (glutamate ionotropic receptor kainate type subunit 2)
- HTR2A (5-hydroxytryptamine receptor 2A)
- PRKN (parkin RBR E3 ubiquitin protein ligase)

GO term: negative regulation of synaptic transmission, glutamatergic
Any process that stops, prevents, or reduces the frequency, rate or extent of glutamatergic synaptic transmission, the process of communication from a neuron to another neuron across a synapse using the neurotransmitter glutamate.
Identifier: GO:0051967
Synonyms: down regulation of synaptic transmission, glutamatergic; down-regulation of synaptic transmission, glutamatergic; downregulation of synaptic transmission, glutamatergic
Parent terms: is a negative regulation of synaptic transmission; is a regulation of synaptic transmission, glutamatergic
Regulates: negatively regulates synaptic transmission, glutamatergic
